# Stam2

Organism: Mus musculus
Source: miEAA, NPInter mature

microRNAs (14):
mmu-miR-19b-3p, mmu-miR-669a-5p, mmu-miR-320-3p, mmu-miR-466j, mmu-miR-466h-5p, mmu-miR-669c-5p, mmu-miR-466d-3p, mmu-miR-374b-3p, mmu-miR-19a-3p, mmu-miR-144-3p, mmu-miR-1a-3p, mmu-miR-300-3p, mmu-miR-669l-5p, mmu-miR-142a-3p
